# Community-Acquired Infections

Organism: Homo sapiens
Source: Harmonizome dataset HuGE Navigator Gene-Phenotype Associations
Set type: phenotype
Association: gene-phenotype associations by automated GWAS curation
Measurement: genetic association by text-mining

Genes (42):
VEGFA, SFTPD, TNFRSF1B, CFTR, MTHFR, AGT, SOD2, MMP9, IFITM3, IL10, ICAM1, TIMP1, GSTP1, CRP, CCR5, HSPA2, GCLC, CCL5, C3, LTA, MBL2, CAT, MASP2, NOS3, IL6,
SFTPA2, SLC6A4, AGTR1, IL1RN, SERPINE1, SFTPB, GSTT1, ABCB1, ACE, CXCL8, CASP12, FCGR2A, GSTM1, TNF, MIF, CYP1A1, SFTPA1
